# ZNF169 (zinc finger protein 169)

Organism: Homo sapiens
Source: ChEA3 tissue library, breast
Content: genes co-expressed with the factor in samples of this tissue

Co-expressed genes (300):
FAM166AP9, RP11-231P20.6, HMHB1, RP11-615J4.4, SERPINA13P, TUBBP8, OR51C4P, ECEL1P1, MAGEA7P, RP4-659I19.1, CSH1, BPIFC, DPP3P1, AQP7P3, RP11-272J7.6, CSH2, HMGA1P7, AVP, OR51A9P, CTD-3051L14.13, CTB-60E11.12, RP11-586K12.5, OR2T1, CELP, AC006499.4,
RP11-726G23.11, IGHV3-57, RP11-745K9.2, RP4-775D17.1, IGKV1OR2-3, RP11-485B17.9, GAPDHP49, SNAI1P1, OR51A6P, TMEFF2, APOL5, AC006499.5, RP3-358H7.1, NANOS2, TRAV22, RP11-282M16.1, ZYG11AP1, STK31, RP11-537I16.2, CCND2P1, AC092570.3, RP11-145A3.4, AC018880.1, CTD-2183H9.7, RP11-944L7.6,
RPL35P9, MAGEB3, CRYGC, KRT18P29, ARF4P3, CTD-2224J9.7, CCDC42, SKOR1, HAUS1P3, OR4F21, IFIT1P1, RP11-1315F8.2, PGBDF, AC006509.4, RANP7, PSAPL1, RP11-195F19.5, MTCO2P31, WFDC5, CDX1, KRT18P15, FAM231C, RP11-192I24.1, CH17-53B9.4, CPA1,
SMARCE1P2, DRD5, DRD5P1, RP11-364B14.3, RP3-431A14.4, CTD-2299I21.1, AC009948.7, RP11-14J7.7, RABAC1, FERRY3, RP11-63P12.2, RP11-72M10.5, VN1R7P, CT47A1, OR4K4P, WDR95P, RP11-460B17.1, RP3-468B3.4, ANKRD62, FAM166AP2, RP11-598D12.4, ZNF534, BTF3L4P1, RP11-374I15.1, RP11-326I11.1,
ST13P6, OTUD7A, AC009303.3, RP11-549A6.1, BTF3L4P4, AKNAD1, CLDN24, CYP2C61P, TGFBR3L, OR52J2P, MEF2AP1, PLA2G2C, AQP7P4, AC007016.3, RPL14P5, RP11-323K10.1, THAP2, IGLV3-29, FAM90A13, TERF1P3, DIPK1C, TVP23BP1, SERPINA9, PRR23D1, PRDX3P2,
TBC1D3P2, OR10G7, AC019178.2, PRR23D2, DYNLL1P4, BRS3, POM121L1P, FCHO1, PPIAP10, RP11-157E21.2, RP11-529I21.2, AC013467.1, RP11-244F12.1, OR5P4P, POM121L8P, RP11-1006G14.5, RP11-244E17.1, ELK2BP, SETP21, CAMKMT, CRP, RP11-864N7.1, GPR32P1, CTC-463N11.1, RP13-565O16.2,
SLC2A6, KRT84, IPMKP1, ELK2AP, GOLGA8T, RP11-454P7.3, OR4A8, KCNK17, UNC119, NHLH2, MRTFA, CLUHP4, KRTAP5-2, GNPATP, CNGA4, HNRNPA1P43, PEX12, TRBV4-2, RP11-1223D19.5, OR5K1, RP11-386I14.2, SIDT1, RP11-421N10.1, PIK3IP1, ALK,
AC009477.7, OXT, RP11-390M11.1, RHO, FTLP12, HPCAL4, AANAT, RP11-690I21.1, PUDPP2, DNAH7, HMGB3P10, TRIM53BP, C10orf71, TMA16, HSPA8P20, MCCD1P1, LRRTM3, OSM, NAA16, AC004066.2, TRBV6-2, CTD-2008P7.6, PSG8, RP11-382D8.5, ANGPTL5,
RAB1C, DHH, RP11-424E7.3, RP11-266L9.3, OPALIN, RP11-320N7.1, EEF1GP4, SLCO1A2, RRN3P2, OR4D11, OXCT2P1, MMP21, TRBV6-3, TOR2A, GML, BCAP31P2, CYP4F3, RP1-19N1.1, ELOCP18, POU5F1B, CLXN, PLK5, AP000647.3, OR10G4, AIPL1,
SMIM43, U66059.29, OR52W1, CT55, PSTPIP1, RP11-350D23.4, GPR84, LDLRAD2, RPS17P15, AC006033.22, FP325317.1, IL17RA, BCAN, P2RX5, HNRNPA1P66, NKX3-2, AOX3P, EBLN1, RP11-64K10.1, SH3RF3, RP11-567G24.1, AC009945.4, RP5-905H7.7, GALP, AC092646.1,
RP11-793L10.1, SLC9C2, CYP26C1, EI24P3, KLHDC8A, KRT8P41, STK10, RP11-114H7.2, MMP20, RP11-140C5.3, SLC25A39P1, KIR2DP1, RP11-90H3.1, TRIM54, FAM90A12, RP11-744D14.1, LAMB4, MYT1L, CCDC163, OR4M1, RPL23AP87, NAA30, ICE2P2, FLACC1, ESRRAP1,
KRTAP10-7, ESRRB, RNF19BPX, SLC26A9, ASB9P1, RP5-878I13.1, SH3D19, C17orf75, RP11-24M17.5, ARSLP1, AKAP1, ODAD1, CCDC120, TRIM43CP, TAS1R1, TRBV4-3, ZDHHC15, GPR32, RPL23AP53, ULK4, COL23A1, RPL11P5, CSTP2, CCDC32, DSCAML1
